Sos1 (SOS Ras/Rac guanine nucleotide exchange factor 1)
Mus musculus, RegNetwork

Targets (12):
- Bcl2l1 (BCL2-like 1)
- Ccnd1 (cyclin D1)
- Ccnd2 (cyclin D2)
- Ccnd3 (cyclin D3)
- Myc (Myc proto-oncogene, bHLH transcription factor)
- Spred1 (sprouty protein with EVH-1 domain 1, related sequence)
- Spred2 (sprouty-related EVH1 domain containing 2)
- Spred3 (sprouty-related EVH1 domain containing 3)
- Spry1 (sprouty RTK signaling antagonist 1)
- Spry2 (sprouty RTK signaling antagonist 2)
- Spry3 (sprouty RTK signaling antagonist 3)
- Spry4 (sprouty RTK signaling antagonist 4)
